Organism: Caenorhabditis elegans
Source: WormEnrichr library GO Biological Process AutoRIF Predicted zscore
Set type: genes predicted for the term from their co-expression with genes already linked to it

Genes (200):
ZC581.9 lfi-1 ncx-2 clip-1 qui-1 unc-13 K05F1.6 rege-1 slo-2 kin-1 cha-1 snt-4 tent-5 sipa-1 unc-82 dpf-1 nrfl-1 unc-9 kin-2 nhr-45 cpna-1 K11D9.3 kin-29 pitp-1 jph-1
trk-1 R07E3.1 cccp-1 marc-5 gpcp-1 F32B5.6 unc-58 F21D12.3 seb-3 nkb-3 rig-6 T08B1.1 glt-4 ifc-1 dop-2 ncr-1 ifd-1 xbx-5 lgc-39 egl-19 eat-6 clh-2 mpz-1 T28D6.5 hif-1
ifc-2 C14A4.12 mca-2 unc-10 klp-4 mfsd-6 rgs-6 gbb-1 egl-10 plc-1 haf-4 mans-2 catp-7 unc-1 B0303.11 dyn-1 unk-1 ampd-1 lgc-50 mct-4 aldo-1 ilcr-1 unc-14 tom-1 nep-2
unc-36 nrx-1 mrp-1 unc-49 cest-26 dmsr-1 pkc-1 pdfr-1 Y43E12A.2 gar-2 gbb-2 C39H7.4 inx-1 dmsr-8 pat-12 lin-18 madf-9 maf-1 nep-21 snf-3 T12A7.2 unc-7 unc-2 pept-3 gyg-1
hir-1 aat-5 nrsn-1 avr-15 ceh-18 Y32F6A.4 nep-26 T07F12.4 acy-3 kvs-5 nssp-70 T19D12.6 gtl-1 C34F6.10 H10E21.5 lec-3 unc-104 ncx-4 nhx-8 mef-2 rab-3 ace-2 gcy-28 pes-7 kcnl-1
lfe-2 unc-18 dop-5 lev-10 lim-9 cah-3 DH11.5 fbl-1 vha-5 ZK121.2 tax-6 itx-1 cpz-2 nlp-14 nkb-1 shl-1 mec-1 camt-1 rpy-1 F49E2.2 cab-1 dlk-1 ipla-7 kcc-2 srr-4
tpa-1 mca-3 K03A11.5 ZK470.2 klf-1 saeg-1 F32B5.7 pghm-1 cpna-5 unc-79 cdka-1 mgl-2 unc-80 npr-28 C26D10.6 fbxl-4 dkf-2 abts-3 pde-6 ifb-2 pde-4 ptl-1 math-26 zyx-1 klu-2
unc-103 hda-4 unc-43 rskn-2 bar-1 pcp-1 ida-1 lin-14 nep-11 T23F2.2 trak-1 exp-2 daf-5 ncs-2 pde-1 egl-8 F46G10.2 dgk-5 nhr-88 twk-8 F28C1.3 T13H5.1 snt-5 rbf-1 ckr-2

Gene set: hydrogen transport (GO:0006818)
